GO term: cytotoxic T cell differentiation
Species: Sus scrofa
Database: Gene Ontology annotations
Description: The process in which a relatively unspecialized T cell acquires specialized features of a cytotoxic T cell.
Identifier: GO:0045065
Synonyms: cytotoxic T lymphocyte selection; cytotoxic T-cell selection; cytotoxic T-lymphocyte selection
Parent terms: is a T cell differentiation
Aspect: biological process
Evidence codes: IBA biological aspect of ancestor

Genes annotated directly (1):
- CD8A (CD8 subunit alpha): involved in, IBA
